post-chaperonin tubulin folding pathway
Dictyostelium discoideum, Gene Ontology annotations

Completion of folding of alpha- and beta-tubulin; takes place subsequent to chaperonin-mediated partial folding; mediated by a complex of folding cofactors.

Identifier: GO:0007023
Parent terms: is a tubulin complex assembly
Aspect: biological process
Evidence codes: IBA biological aspect of ancestor; IEA electronic annotation

Genes annotated directly (6):
- tbcC (tubulin folding cofactor C): involved in, IEA; IBA
- DDB_G0293308 (hypothetical protein): involved in, IBA
- tbcB (tubulin folding cofactor B): involved in, IEA
- tbcE (tubulin binding cofactor E): involved in, IBA
- tbcA (tubulin folding cofactor A): involved in, IEA
- tbcD (tubulin folding cofactor D): involved in, IEA
